trimipramine
Homo sapiens, DrugCentral

Targets (5):
- HRH1 (histamine receptor H1): antagonist; pKi 8.854; gpcr
- SLC22A1 (solute carrier family 22 member 1): pIC50 4.56; transporter
- SLC6A2 (solute carrier family 6 member 2): inhibitor; mechanism of action; pKi 5.61; transporter
- SLC6A3 (solute carrier family 6 member 3): inhibitor; mechanism of action; pKi 5.423; transporter
- SLC6A4 (solute carrier family 6 member 4): inhibitor; mechanism of action; pKi 6.827; transporter
